Tramadol Action Action Pathway
Mus musculus, SMPDB, Enrichment Map gene sets

Identifier: SMP0000671
Note: members projected from human orthologs

Genes (25):
Grin2a, Cacna1a, Atp1b1, Oprm1, Htr1a, Atp1b3, Pomc, Drd1, Slc6a4, Scn10a, Cacna2d2, Kcnd2, Atp1a3, Atp1b2, Grin1, Slc6a2, Atp1a2, Cacnb1, Adra1a, Atp1a1, Scn1b, Chrna4, Slc6a3, Chrnb2, Pcsk2
